Organism: Homo sapiens
Source: Rat Genome Database disease ontology annotations
Evidence codes: IAGP association of genotype and phenotype

Genes annotated directly (1):
- DLL4 (delta like canonical Notch ligand 4): IAGP from ClinVar; IAGP from OMIM; IAGP from ClinVar PMID:25741868; 4 more

Disease: Adams-Oliver syndrome 6
An Adams-Oliver syndrome that has material basis in heterozygous mutation in the DLL4 gene on chromosome 15q15.1.
Identifier: DOID:0061348
Synonyms: AOS6; DLL4-related condition
Parent terms: is a autosomal dominant disease; is a Adams-Oliver syndrome
